Phenotype: abnormal circulating free fatty acids level
Species: Mus musculus
Database: Mouse Genome Informatics, Mammalian Phenotype annotations of single-gene genotypes
Description: any anomaly in the blood concentrations of the fatty acids which occur in plasma as a result of lipolysis in adipose tissue or when plasma triacyglycerols are taken into tissues
Identifier: MP:0001553
Synonyms: abnormal circulating free fatty acid level; abnormal circulating non-esterified fatty acids level
Parent terms: is a abnormal circulating lipid level; is a abnormal free fatty acids level
Child terms with annotated genes: increased circulating free fatty acids level (108); decreased circulating free fatty acids level (114)

Genes whose perturbation gives this phenotype (8):
- Cebpb (CCAAT/enhancer binding protein beta): Cebpb<tm1Vpo>/Cebpb<tm1Vpo> PMID:9916132
- Fgf21 (fibroblast growth factor 21): Fgf21<tm1Nit>/Fgf21<tm1Nit> PMID:19589869
- Cav1 (caveolin 1, caveolae protein): Cav1<tm1Mls>/Cav1<tm1Mls> PMID:11739396
- Pex2 (peroxisomal biogenesis factor 2): Pex2<tm1Plf>/Pex2<tm1Plf> PMID:9382874
- Ffar2 (free fatty acid receptor 2): Ffar2<tm1Lex>/Ffar2<tm1Lex> PMID:18499755
- Lipe (lipase E, hormone sensitive type): Lipe<tm1Gam>/Lipe<tm1Gam> PMID:11316346
- Plin1 (perilipin 1): Plin1<tm1Asg>/Plin1<tm1Asg> PMID:16595669; Plin1<tm1Chan>/Plin1<tm1Chan> PMID:11101849
- Acss1 (acyl-CoA synthetase short-chain family member 1): Acss1<tm1Jsak>/Acss1<tm1Jsak> PMID:19187775

Further genes annotated to more specific terms (211):
Bbs12, Emid1, Gck, Snf8, Tigit, Resp18, Dbn1, Slc2a4, Hnf4a, Mgat4a, Sorbs2, Bloc1s2, Ift25, Inppl1, Tyk2, Ska2, Cldn12, Zbtb32, Cbl, Crtc3, Ankrd26, Rpa1, Dpy19l3, Diaph3, Cideb,
Hbs1l, Ehd2, Igf2bp2, Plscr3, Irs2, Rnf169, Adipoq, Cpt1a, Pgrmc1, Ank2, Ap2a2, Ecscr, Scp2, Prkaa2, Rock2, Rint1, Dnajc15, Kcnh3, Rarres2, C3, Mier1, Aldh2, Dhx30, Crbn, Nfkbid,
Lipa, Cenpo, Mindy1, Agtrap, Ccny, Plin2, Gfm1, Cd36, Lpin2, Ccdc80, Cidec, C1qtnf2, Rfc1, Mir22, Pde3b, Cldn19, C3ar1, Syce1l, Prep, Cavin1, Sgms2, Zdhhc4, Bmal1, Lep, Or4m1,
Acot13, C2cd5, C1qtnf1, Irs1, Pon3, Acadl, Dusp1, Bscl2, Apol6, Crebbp, Ppil3, Hadha, Ncoa3, H1f10, Pparg, Slc27a5, Ncor1, Pdk4, Trmt10a, Lepr, Ca7, Cyb5d1, Pitx3, Nos3, Ccl2,
Chd7, C5ar1, Tbc1d22a, Pycr1, Fgl1, Insr, Ppara, Foxa2, Nmu, Nuak2, Chn1, Nfkb1, Cdk15, Slc6a3, Angptl3, Mpzl3, Tbc1d4, Arrb2, Dap, Frrs1, Adcyap1, Bcat2, Apc, Ppargc1b, Abcg8,
Nadk2, Nr1h4, Ces1d, Krt7, Epm2a, Col18a1, Hrh1, Dctn4, Ces1g, Nsun2, Klc2, Crhr2, Inpp5k, Sec24a, Csf2, Fam13a, Agpat2, Osm, Acacb, Pex11a, Ccdc18, Ap4e1, Lonrf3, Asxl1, Gt(ROSA)26Sor,
Lgals7, Adra1b, Pnpla2, Scube3, Ctf1, Ncald, Them5, Plin5, Nucb2, Msx1, Kif26b, Actb, Mlxipl, Rpn2, Itga8, Ldlr, Hadh, Ppm1l, Palb2, Ceacam16, Tlr2, Angptl6, Osmr, Phyh, Snrk,
Ypel4, Zfp346, Dop1b, Zeb1, Map3k1, Polr2h, Sar1b, Plaat3, Ralgapa1, Dnajc9, Sdha, Foxo1, Zfp637, Cacna2d3, Ucp3, Ahsg, Txnip, Cc2d1b, Ccdc120, G0s2, Ucp1, Dgat2, Fabp3, Tpgs2, Adck2,
Mmp8, Dip2b, Hspb3, Mc4r, Irf8, Bco1, Stard10, Kdm3a, Neu2, Apoa2, Npy1r
